Organism: Homo sapiens
Source: Harmonizome dataset Kinase Library Serine Threonine Kinome Atlas
Set type: kinase
Association: substrate-kinase associations from high-thorughput phosphoproteomics data
Measurement: protein phosphorylation by PSPA

Genes (100):
GPRC5A, RBM6, KMT2E, RO60, YLPM1, TAOK3, ATP8A1, ASPM, MAGEA4, EPS8L2, AKAP12, ARHGEF18, ARHGEF16, ASCC3, PIEZO2, PABPN1, ZNF263, RAD50, PBX2, DBN1, PPP1R7, LIMD1, NUDCD3, BACH1, ZCCHC2,
SEC23IP, CCDC120, GLI1, THOC5, PBRM1, SMC3, FRMD4A, KAT6A, ZC3HAV1, SCEL, ETAA1, NAV1, UIMC1, FYB1, P3H3, CRTC1, ABCC4, RPL22L1, TALDO1, CRY1, ERBB2, ZNF594, TENT4B, C3orf80, NIN,
DLGAP1, BECN1, TDP1, RIMS1, MTFR1, CNOT12, DNA2, TP53BP1, UBQLN1, SV2A, ZNRF2, LTO1, UTP14A, COPS3, TMEM164, OBSCN, EPB41L1, DYNC1I2, NUP107, RAPGEF6, MYLK2, SMARCC1, RIF1, ITGB4, PSMD2,
COPS7A, ITPRID2, ATXN1L, USP34, C18orf54, CASC3, ZC3H8, BCAS3, AFG3L2, PTPN7, INPP5E, PRUNE1, ROR2, ZHX3, NOL4L, ZC3H18, DHX9, FYCO1, SRRM2, ARHGAP23, ATP6V0A2, PODXL2, RNF19A, DHPS, UPF3A

Gene list: DNAPK
protein kinase, DNA-activated, catalytic polypeptide. This gene encodes the catalytic subunit of the DNA-dependent protein kinase (DNA-PK). It functions with the Ku70/Ku80 heterodimer protein in DNA double strand break repair and recombination. The protein encoded is a member of the PI3/PI4-kinase family.[provided by RefSeq, Jul 2010] (NCBI Entrez Gene Database, 5591)
